Organism: Homo sapiens
Source: Enrichr library Jensen COMPARTMENTS
Set type: proteins located in a subcellular compartment
Resource: http://compartments.jensenlab.org/

Genes (222):
PODXL, SOCS3, CCL3, TMED2, TTC29, TGFB1, IL18, GBP2, FGF20, ITGAM, CIMIP1, PLVAP, SERPINH1, DDX41, ATXN2L, SPI1, FMC1, ENTPD1, LGR4, SULT1A2, IL27RA, PSMC4, TARS1, CCL2, KLRG1,
LINC-ROR, IFI35, CHRM2, TYK2, CXCL3, TNFSF4, SEMA3G, CNTN1, WDR19, RBL1, IL23A, HLA-G, IL6ST, EIF4A1, APOBEC3C, IL2, IMMT, ZNF398, RCHY1, RPS10, CD163, CMKLR1, CIITA, IL7R, PILRB,
TRIP12, SIGLEC14, CKLF, GATA3, CENPV, ERVW-1, CD83, IL33, CXCL14, DDX60, EPSTI1, CCR7, CFH, IL10, IFNA1, OSM, IL2RG, TLR2, CSF2, WWP1, PDPN, ZMIZ1, CD8A, MAP4K3, IL12RB2,
DNALI1, TLR7, EIF3K, MIR4721, PAAF1, CDK5R1, IFNAR1, IL15, IL17A, FOXP3, CD274, GZMA, CD40LG, EBI3, PSMD13, IRF8, CNTF, GCNT4, PSMD10, RORC, HOXC12, CCL5, CXCL10, CD4, SKOR1,
CTLA4, BLTP1, GPR183, TLR3, TBX21, AASDHPPT, STAT3, RC3H1, PEDS1, IMMP1L, PLAC1, AKAP4, ADA, TLR4, SH2B1, STRBP, IL18BP, CCL26, CNGA3, RHOBTB2, PSMD5, TACSTD2, CCL13, CCL24, ENGASE,
CLCF1, MIEN1, DNASE2B, SCGB3A1, CST7, TOPORS, CD86, TMED3, CDKN2A, IFNAR2, SLC50A1, IL23R, C5AR2, IFIT3, IFNG, RAB4A, TTC21B, CISH, NSG2, FOXQ1, NDST1, TPPP, IRF1, TP53, EMB,
CXCL11, HPCA, CACNA2D4, IL1B, SOCS1, MDM2, TBL1XR1, TUFM, CXCL9, NUDT3, PTPMT1, IL11, GZMH, MYD88, IL27, MOG, ELOVL4, CD40, ELP4, HLX, STX5, PSMG1, ASZ1, MAPK1, CDK2,
DUSP11, CCL22, CMTM3, B2M, SUB1, HSA-MIR-148A-3P, IFNGR2, MED18, BCL6, PSME3IP1, PLP1, DDX17, CXCR3, IFT74, SNORA54, IFNB1, SPTBN1, EVPL, ITGAX, CXXC5, EIF4A2, YKT6, ITIH4, IDO1, SIX5,
TNFSF14, CRLF1, PLBD2, RPL8, NPTN, EIF4E, APOBR, IL4, CDK5RAP1, STK4, MIR4500, TRIM22, LAG3, GCNT2, IL6, HAVCR2, IL31, MTMR3, IL12RB1, GZMB, TNF, STAT1

Gene set: interleukin-27 complex
